cfa-miR-8800
Canis lupus familiaris, miRDB v6.0

Method: targets predicted by MirTarget, scored from 50 to 100; a score above 80 is most likely real

Predicted targets, score 80 to 90 (22):
ABTB2, BFAR, CCDC9B, CUX2, DCAF7, EMC10, FMO3, GNG2, GRM1, LEP, LOC102151415, ORC2, PELI1, SLC25A38, SLC35H1, SNN, SPACA3, STMN2, UBE2M, UBN1, UBTD2, ZNF346

Predicted targets, score 90 to 100 (1):
- PPFIA1 (PTPRF interacting protein alpha 1)

Transcript models since retired from RefSeq, score 80 or more (30):
XM_005621472, XM_005621473, XM_005621474, XM_005622409, XM_005624359, XM_005624360, XM_005628340, XM_005628341, XM_005628342, XM_005635382, XM_005637282, XM_005640516, XM_005642033, XM_005642035, XM_014107331, XM_014107332, XM_014107333, XM_014107829, XM_014107830, XM_014109609, XM_014109611, XM_014109612, XM_014110934, XM_014110935, XM_014114585,
XM_014114645, XM_014117280, XM_014118899, XM_544407, XM_845919
